# oxidoreductase complex

Organism: Homo sapiens
Source: miEAA, miRPathDB GO Cellular component mature

microRNAs (2):
- hsa-miR-760
- hsa-miR-100-5p
